Pathway: Cytoprotection by HMOX1
Species: Rattus norvegicus
Database: Reactome, Enrichment Map gene sets
Identifier: 10184521
Note: members projected from human orthologs

Genes (49):
Abcc1, Alb, Blvra, Carm1, Chd9, Cox4i1, Cox4i2, Cox5a, Cox5b, Cox6a1, Cox6a2, Cox6b1, Cox6b2, Cox6c, Cox7a2, Cox7a2l, Cox7b, Cox7c, Cox8a, Cox8c, Coxfa4, Crebbp, Cycs, Cycsl2, Cycsl3,
ENSRNOG00000064875, Fabp1, Hba1, Hbb-b1, Hdac3, Higd1c, Hm13, Hmox1, Hmox2, Med1, mt-Co1, mt-Co2, mt-Co3, Ncoa1, Ncoa2, Ncor2, Ppara, Rxra, Sin3a, Sin3b, Smarcd3, Tbl1x, Tbl1xr1, Tgs1
